glyceraldehyde oxidoreductase activity
Homo sapiens, Gene Ontology annotations

Catalysis of the reaction: A + D-glyceraldehyde + H2O = (R)-glycerate + AH2 + H+.

Identifier: GO:0043795
Parent terms: is a oxidoreductase activity, acting on the aldehyde or oxo group of donors
Aspect: molecular function
Evidence codes: IDA direct assay

Genes annotated directly (1):
- AKR1B1 (aldo-keto reductase family 1 member B): enables, IDA PMID:20837989
